Organism: Dictyostelium discoideum
Source: Gene Ontology annotations
Aspect: biological process
Evidence codes: IBA biological aspect of ancestor; ISS sequence or structural similarity

Genes annotated directly: involved in, ISS (6):
ints3, ints9, ints11, DDB_G0279251, ints6, DDB_G0280285

Genes annotated directly: involved in, ISS; IBA (4):
- ints7 (armadillo-like helical domain-containing protein)
- ints1 (integrator complex subunit 1)
- ints2 (integrator complex subunit 2)
- ints4 (HEAT repeat-containing protein)

GO term: RNA polymerase II transcription initiation surveillance
A process that promotes premature RNA polymerase II transcription termination of transcripts that are unfavorably configured for transcriptional elongation by releasing RNA polymerase II from bound DNA or promoting RNA polymerase II degradation.
Identifier: GO:0160240
Parent terms: is a nuclear RNA surveillance; part of transcription initiation at RNA polymerase II promoter
